PMC7720039-13045 2020 1013 MOESM7 ESM.xlsx-Up Regulated Drug Targets-Protein
Homo sapiens, Enrichr library Rummagene signatures

Study: PMC7720039
Set type: gene sets mined from supplementary tables of open-access papers
Resource: https://rummagene.com/

Labelled up (479):
ITGAV FCER1G KRT6A SIGLEC6 PSPH S100A7 C4A CSNK2A1 SMPD4 ALPP PTGES3 HSD17B10 MGP SLC7A1 ABCB11 GPT2 LMAN1 ATP1A2 APOBR OGA RXRA GGCX NNMT KCNN4 KRT14
PROZ IDE S100A7P3 TOP2B PCNA B4GALT4 IMPDH1 ABL1 AHR PCCB PDCD6 PADI2 INSR TFRC MGST2 S100A13 ENPEP NFS1 VKORC1L1 TGFB1 UCK2 ABCC1 FCGR3B CTPS1 FARSB
GRIA2 HPGD NARS2 ITGA2B ITIH3 NOMO3 GATB FASN TYMS PGD CPT2 JAK1 VKORC1 CYP3A5 MT-CO1 POLA2 MET RYR1 TRPM4 P3H1 IVD SLC25A22 F3 DARS2 CSK
F2 NECTIN4 ANXA4 C1QA GCA PSMB10 MAPK14 OPLAH NADSYN1 IGF2R PLOD3 SLC1A3 MAPK1 NDUFA12 NOMO1 PSAT1 GART P2RX4 SLC25A18 FN1 NDUFA13 VARS1 P4HA2 YARS2 CPT1A
DARS1 SIGMAR1 TARS2 TFPI PRKCD CYBB CAD SEPSECS ASNS CFH LDHA HDAC3 RNASE2 NFKB2 PYCR2 CDK2 SLC19A3 DHFR IGFBP3 BDH1 THNSL1 KYAT3 FXN MGST1 ERO1B
HSD17B7 AOC1 TYMP PKM NNT CARS2 APP NDUFB5 SLC16A3 HSD17B2 CA9 LCK HDAC1 OGFOD1 PROCR PDXDC1 PTPRE APOL1 EGFR PTGS1 CD33 MTTP SCARB1 MMAA SLC9A1
HSD17B4 NDUFS7 KEAP1 CASP3 ARG1 VCAM1 NDUFA9 PML LIG3 HSPA5 RXRB ACP5 CROT KRT16 SRC DCK FBP1 HPR ALOX5 CXCR4 DSP CKMT1A EEF1A1 DHFR2 AHCY
CREB1 AIFM1 POLE3 RNGTT ABAT PLAUR ALPI PYGM CS PPAT PNPO LIG1 JUP PAICS PDE5A CDH5 IKBKB AR DDC GMPS TUBG1 CADPS HSD11B2 SCLY MAP2
TMLHE HMOX2 EPHB4 ICAM1 SLC25A13 AADAT ACSL4 SERPINB2 PTK2B SLC25A5 BBOX1 ADI1 IGFBP7 MTOR HMOX1 PLD1 S100A4 SLC18A2 STAT5B PSMB8 CYP1B1 PLIN3 NDUFV3 PLA2G4A HDAC6
ADSS2 UGDH SPTLC1 LIPF P4HA1 ITIH1 RNASE3 C4B NDUFC2 P4HTM CMPK1 RPS6KA3 GGPS1 NOLC1 BRAF ENPP1 NARS1 ACSS1 HSP90AA1 S100A7A CMTR1 BCAT2 CTH PHB2 SLC25A10
MCCC1 TXNDC12 CKS1B PDGFRB GJA1 CARS1 NDUFB6 ETFDH GPRC5A PRKDC ATP6V1B2 TPK1 F13B VDAC1 NCS1 PLOD1 SFRP4 B4GALT1 OAT IL4I1 ITIH4 NSDHL PTPRS FAAH EBP
NDUFA6 OTC MDH2 MCCC2 FTCD DHCR7 PLOD2 SOAT1 DLG4 CKMT1B P4HB FCGR3A EEF1A1P5 RENBP PDPK2P F7 SEC14L2 MSMO1 RRM1 HLA-DQB2 ERBB2 C4B_2 DHRS3 YES1 CHRM1
MAP2K2 CALCRL S100A2 BCR PKLR ALOX15 CALB2 GPX7 NR3C1 PADI4 CRBN LCT ALDH3B1 ACOX1 SRPK2 NFKBIA CKMT2 SMPD1 EEF2 GLS VCAN MGAM GSK3B AGXT NOS3
GCH1 CYP3A43 BCL2 DNMT1 ASRGL1 CPNE1 ASS1 DPP4 TARS1 ITPA PTDSS1 RRM2B RHOB PLAU ARL2 GLA CD38 ALPG ANXA1 ACAD8 ALDOA SLC16A1 DDX39B SDSL PRKAA1
FADS2 CAMK2G PIK3R1 ATP2C1 HCK A2M YARS1 NAAA LYN GABRA2 POLB CA12 BRCC3 GPHN ITGA5 HLA-DQB1 SYTL4 KRT5 NCAN PARP1 FEN1 TOP1 SULT2B1 C3 MMUT
CPN2 TGM2 PDXDC2P PTPN4 GCLC DGKA JAK3 ACADM SDC2 PAM IMPA2 EARS2 OXCT1 PROS1 PYCR1 TUBB DPEP1 IMPA1 APOL2 HP SERPINE1 KRT8 HLCS NDUFA3 MT-ND1
ANXA2P2 GPD1 ACADSB ATM P3H3 CHD1 ALDH1B1 GPX8 NOMO2 GCAT GRB2 SPTLC2 SPARC C1R SHMT2 FGR PCYT1A RRM2 TRPV2 F5 HAPLN3 CIB1 GSTM4 S100B KYNU
ACY1 M6PR SGPL1 SLC12A5 S100A16 HSP90AA4P ADA NDUFB9 KRT6C NDUFA1 TAB1 LTF EFL1 ACSL3 ITIH2 NDUFB3 ALDH5A1 MMP9 GATM COMP MGMT EHHADH PANX1 KRT6B GSTK1
HM13 CSNK2A3 CA13 TUFM FLT1 CP LSM6 KLK1 FCGR2A ITGAL GFUS NDUFC2-KCTD14 CA5B SLC25A15 ANXA2 MT-ND2 FOLR1 GSTZ1 CAMLG GAMT IDH3G PRKAB2 NME1 CYP11A1 S100A9
CDK4 KCNQ2 IL1RN PDPK1
